TBA (M70.1)
Homo sapiens, Blood transcription modules (Li and others, 2014)

Genes (10):
CDKN2B, BOK, PSD, SOX15, ELAVL3, PIK3CD, FOXO4, FUT7, PDLIM7, SIX5
